microRNA set: Cdh5
Species: Mus musculus
Database: miEAA, miRTarBase mature

microRNAs (1):
mmu-miR-362-5p
